DISC1-IT1
Homo sapiens, Enrichr library lncHUB lncRNA Co-Expression

Set type: genes whose expression correlates most with the named gene across public RNA-seq samples
Resource: https://amp.pharm.mssm.edu/lnchub/

Genes (100):
- ADGRE2 (adhesion G protein-coupled receptor E2)
- AGO4 (argonaute RISC component 4)
- AGTPBP1 (ATP/GTP binding carboxypeptidase 1)
- ANKRD44 (ankyrin repeat domain 44)
- APAF1 (apoptotic peptidase activating factor 1)
- ARRDC5 (arrestin domain containing 5)
- ATG16L2 (autophagy related 16 like 2)
- ATP8B4 (ATPase phospholipid transporting 8B4 (putative))
- BAZ2B (bromodomain adjacent to zinc finger domain 2B)
- BIN2 (bridging integrator 2)
- BTBD18 (BTB domain containing 18)
- C16orf54 (chromosome 16 open reading frame 54)
- CARD8 (caspase recruitment domain family member 8)
- CBL (Cbl proto-oncogene)
- CCDC200 (coiled-coil domain containing 200)
- CD33 (CD33 molecule)
- CELF2 (CUGBP Elav-like family member 2)
- CFP (complement factor properdin)
- CLEC12A (C-type lectin domain family 12 member A)
- CLEC12B (C-type lectin domain family 12 member B)
- CNTRL (centriolin)
- CSF3R (colony stimulating factor 3 receptor)
- DISC1 (DISC1 scaffold protein)
- DOCK2 (dedicator of cytokinesis 2)
- DOCK8 (dedicator of cytokinesis 8)
- EBLN2 (endogenous Bornavirus like nucleoprotein 2)
- EVI2B (ecotropic viral integration site 2B)
- FAM186B (family with sequence similarity 186 member B)
- GAB3 (GRB2 associated binding protein 3)
- GAPT (GRB2 binding adaptor protein, transmembrane)
- GPR141 (G protein-coupled receptor 141)
- GPR174 (G protein-coupled receptor 174)
- HACD4 (3-hydroxyacyl-CoA dehydratase 4)
- HELZ (helicase with zinc finger)
- IKZF1 (IKAROS family zinc finger 1)
- IL17RA (interleukin 17 receptor A)
- INPP5D (inositol polyphosphate-5-phosphatase D)
- IRAK3 (interleukin 1 receptor associated kinase 3)
- ITGA4 (integrin subunit alpha 4)
- LILRA1 (leukocyte immunoglobulin like receptor A1)
- LRRC37A (leucine rich repeat containing 37A)
- LYST (lysosomal trafficking regulator)
- MACROH2A1 (macroH2A.1 histone)
- MEFV (MEFV innate immunity regulator, pyrin)
- MIS18BP1 (MIS18 binding protein 1)
- MNDA (myeloid cell nuclear differentiation antigen)
- MPHOSPH9 (M-phase phosphoprotein 9)
- MYCBP2 (MYC binding protein 2)
- MYO1F (myosin IF)
- NAIP (NLR family apoptosis inhibitory protein)
- NCKAP1L (NCK associated protein 1 like)
- NIN (ninein)
- NKTR (natural killer cell triggering receptor)
- NLRP3 (NLR family pyrin domain containing 3)
- NPIPB5 (nuclear pore complex interacting protein family member B5)
- NPIPB8 (nuclear pore complex interacting protein family member B8)
- NPIPB9 (nuclear pore complex interacting protein family member B9)
- NUTM2G (NUT family member 2G)
- OR13D1 (olfactory receptor family 13 subfamily D member 1)
- PEAK3 (PEAK family member 3)
- PIK3CG (phosphatidylinositol-4,5-bisphosphate 3-kinase catalytic subunit gamma)
- PIK3R6 (phosphoinositide-3-kinase regulatory subunit 6)
- PIKFYVE (phosphoinositide kinase, FYVE-type zinc finger containing)
- PLCB2 (phospholipase C beta 2)
- PRAM1 (PML-RARA regulated adaptor molecule 1)
- PRKCB (protein kinase C beta)
- RASGRP4 (RAS guanyl releasing protein 4)
- RGS18 (regulator of G protein signaling 18)
- RSKR (ribosomal protein S6 kinase related)
- RXFP2 (relaxin family peptide receptor 2)
- S100Z (S100 calcium binding protein Z)
- SIRPB2 (signal regulatory protein beta 2)
- SIRPD (signal regulatory protein delta)
- SPDYE1 (speedy/RINGO cell cycle regulator family member E1)
- SPDYE16 (speedy/RINGO cell cycle regulator family member E16)
- SPDYE2 (speedy/RINGO cell cycle regulator family member E2)
- SPDYE21 (speedy/RINGO cell cycle regulator family member E21)
- SPDYE2B (speedy/RINGO cell cycle regulator family member E2B)
- SPDYE5 (speedy/RINGO cell cycle regulator family member E5)
- SPDYE6 (speedy/RINGO cell cycle regulator family member E6)
- SPDYE8 (speedy/RINGO cell cycle regulator family member E8)
- SPDYE9 (speedy/RINGO cell cycle regulator family member E9)
- SPN (sialophorin)
- SYNE3 (spectrin repeat containing nuclear envelope family member 3)
- TAS2R41 (taste 2 receptor member 41)
- TAS2R43 (taste 2 receptor member 43)
- TAS2R46 (taste 2 receptor member 46)
- TAS2R60 (taste 2 receptor member 60)
- TEC (tec protein tyrosine kinase)
- TET2 (tet methylcytosine dioxygenase 2)
- TMEM106A (transmembrane protein 106A)
- TMEM71 (transmembrane protein 71)
- TSPAN16 (tetraspanin 16)
- TSSK4 (testis specific serine kinase 4)
- USP15 (ubiquitin specific peptidase 15)
- VSTM1 (V-set and transmembrane domain containing 1)
- WDFY2 (WD repeat and FYVE domain containing 2)
- ZEB2 (zinc finger E-box binding homeobox 2)
- ZMYM6 (zinc finger MYM-type containing 6)
- ZNF852 (zinc finger protein 852)
